# FGD1

Organism: Homo sapiens
Source: miEAA, NPInter mature

microRNAs (18):
hsa-miR-377-3p, hsa-miR-2116-3p, hsa-miR-362-3p, hsa-miR-548x-3p, hsa-miR-1183, hsa-miR-4293, hsa-miR-548g-3p, hsa-miR-223-3p, hsa-miR-596, hsa-miR-553, hsa-miR-3137, hsa-miR-302a-3p, hsa-miR-548e-3p, hsa-miR-603, hsa-miR-329-3p, hsa-miR-548f-3p, hsa-miR-548a-3p, hsa-miR-100-3p
